protein translocation chaperone activity
Aspergillus nidulans FGSC A4, Gene Ontology annotations

Binding to the exposed unfolded portion of a polypeptide as it emerges from a membrane translocation channel/pore to drive its unidirectional transport across a membrane. Iterative cycles of ATP-dependent binding/rebinding by the chaperone prevents back sliding and drive vectorial transport.

Identifier: GO:0140388
Parent terms: is a protein carrier activity; is a ATP-dependent activity
Aspect: molecular function
Evidence codes: IBA biological aspect of ancestor

Genes annotated directly (1):
- ANIA_00819 (putative BAP31 domain protein): enables, IBA
